G1 to S cell cycle control
Rattus norvegicus, Wikipathways, Enrichment Map gene sets

Identifier: WP348

Genes (52):
- Atf6b (activating transcription factor 6 beta)
- Ccna1 (cyclin A1)
- Ccnb1 (cyclin B1)
- Ccnd1 (cyclin D1)
- Ccne1 (cyclin E1)
- Ccne2 (cyclin E2)
- Ccng2 (cyclin G2)
- Ccnh (cyclin H)
- Cdk1 (cyclin-dependent kinase 1)
- Cdk6 (cyclin-dependent kinase 6)
- Cdk7 (cyclin-dependent kinase 7)
- Cdkn1a (cyclin-dependent kinase inhibitor 1A)
- Cdkn1b (cyclin-dependent kinase inhibitor 1B)
- Cdkn1c (cyclin-dependent kinase inhibitor 1C)
- Cdkn2b (cyclin-dependent kinase inhibitor 2B)
- Cdkn2c (cyclin-dependent kinase inhibitor 2C)
- Cldn5 (claudin 5)
- Creb3 (cAMP responsive element binding protein 3)
- Creb3l1 (cAMP responsive element binding protein 3-like 1)
- Creb3l4 (cAMP responsive element binding protein 3-like 4)
- E2f1 (E2F transcription factor 1)
- E2f2 (E2F transcription factor 2)
- E2f3 (E2F transcription factor 3)
- E2f4 (E2F transcription factor 4)
- E2f5 (E2F transcription factor 5)
- E2f6 (E2F transcription factor 6)
- Gadd45a (growth arrest and DNA-damage-inducible, alpha)
- Mcm2 (minichromosome maintenance complex component 2)
- Mcm4 (minichromosome maintenance complex component 4)
- Mcm5 (minichromosome maintenance complex component 5)
- Mcm6 (minichromosome maintenance complex component 6)
- Mcm7 (minichromosome maintenance complex component 7)
- Mdm2 (MDM2 proto-oncogene)
- Mnat1 (MNAT1 component of CDK activating kinase)
- Myt1 (myelin transcription factor 1)
- Necab3 (N-terminal EF-hand calcium binding protein 3)
- Orc1 (origin recognition complex, subunit 1)
- Orc3 (origin recognition complex, subunit 3)
- Orc4 (origin recognition complex, subunit 4)
- Orc5 (origin recognition complex, subunit 5)
- Orc6 (origin recognition complex, subunit 6)
- Pcna (proliferating cell nuclear antigen)
- Pola2 (DNA polymerase alpha 2, accessory subunit)
- Pole (DNA polymerase epsilon, catalytic subunit)
- Pole2 (DNA polymerase epsilon 2, accessory subunit)
- Rb1 (RB transcriptional corepressor 1)
- Rbl1 (RB transcriptional corepressor like 1)
- Rpa2 (replication protein A2)
- Rpa3l1 (replication protein A3 like 1)
- Tfdp1 (transcription factor Dp-1)
- Tp53 (tumor protein p53)
- Wee1 (WEE1 G2 checkpoint kinase)
